peptidyl-histidine dioxygenase activity
Danio rerio, Gene Ontology annotations

Catalysis of the reaction: L-histidyl-[protein] + 2-oxoglutarate + O2 = (3S)-3-hydroxy-L-histidyl-[protein] + succinate + CO2.

Identifier: GO:0036139
Synonyms: protein-L-histidine (3S)-3-hydroxylase
Parent terms: is a 2-oxoglutarate-dependent dioxygenase activity; is a catalytic activity, acting on a protein
Aspect: molecular function
Evidence codes: IBA biological aspect of ancestor; IEA electronic annotation; ISS sequence or structural similarity

Genes annotated directly (3):
- hif1an (hypoxia inducible factor 1 subunit alpha inhibitor): enables, ISS; IBA; IEA
- riox1 (ribosomal oxygenase 1): enables, IEA; ISS
- riox2 (ribosomal oxygenase 2): enables, IEA
